regulation of mitotic nuclear division
Candida dubliniensis CD36, Gene Ontology annotations

Any process that modulates the frequency, rate or extent of mitosis.

Identifier: GO:0007088
Synonyms: regulation of mitosis
Parent terms: is a regulation of mitotic cell cycle; is a regulation of cell cycle process; is a regulation of nuclear division
Regulates: regulates mitotic nuclear division
Child terms with annotated genes: negative regulation of mitotic nuclear division (4); positive regulation of mitotic nuclear division (7); regulation of mitotic cell cycle spindle assembly checkpoint (4)
Aspect: biological process
Evidence codes: IEA electronic annotation

Genes annotated directly (1):
- CD36_05760 (serine/threonine protein kinase): acts upstream of or within, IEA

Further genes annotated to more specific terms (10):
GLC7, MAD2, CD36_60210, SDS22, CDC28, CDC5, IPL1, UBC4, GLE2, RTS1
